Gene list: Helper_T-lymphocyte (part 2 of 2)
Species: Homo sapiens
Database: Enrichr library Jensen TISSUES
Set type: genes or proteins expressed in a tissue or cell type
Resource: http://tissues.jensenlab.org/

Genes, continued:
RPS15A, DDX41, MED13, ANKRD27, PHF10, NCAPD3, NOTCH4, H1-0, TIAM1, GPBP1, TMEM18, XPNPEP3, RLIG1, PSMC4, RPL35, COMMD4, CBX2, PRPF18, SNAPC5, SIRT3, ERMARD, GAK, PLEK2, ZIM3, VIM,
PISD, LINS1, CSK, LAMTOR3, TXNIP, PIGT, SLAMF1, UTP18, LITAF, EHBP1L1, PCNA, LDB2, SF3B6, MAIP1, ABTB1, PDIA3, TSPAN3, MORF4L2, TMX4, SNN, INPP5A, ANKRD42, DYRK1A, MMADHC, PRAF2,
CPSF2, PRPF40A, CCDC186, TBC1D9B, IFNAR2, AP1G2, ZNF217, WDR45B, DNM1L, PGGHG, HRNR, DDX1, RANGRF, SLC75A1, SNX32, ADCY5, TMA7, BROX, PGAP3, PPIB, SLC37A3, GFER, RAN, KRTAP4-2, TBCA,
TIGD4, MAGED1, RASA1, ATP5F1D, BRD2, CD59, SYNCRIP, EPS15, TFF1, AMMECR1, PKP3, ABCB5, MICU2, HDGFL1, TET2, TEX261, LBH, FIG4, PPWD1, ZNF428, MLF2, POU6F2, WDR82, LGALS8, CELF1,
ABCC5, DNMBP, CDC20, HSPA1A, MPC1, USP24, SAMD11, AIG1, CYB5R5, RALB, LARP4B, OSTM1, CLK1, SMARCC2, RAB11FIP5, DCAF7, ATP8A2, ARHGAP30, UBE2B, IFT81, PRELID3B, SRSF5, MYO18A, RWDD1, SVIP,
ICAM2, ITPRID2, NAXD, LRRC4C, CNPY4, PPT2, RBMS3, RERG, SLC7A6OS, ATP5IF1, TMTC1, PDCL3, LIN28B, ACLY, UBR1, DAB1, ANGEL1, ZFP69, MAPKAPK3, NANS, BZW1, DNAJC13, ELAVL1, BAZ2A, ZNF211,
CLINT1, IRGQ, PABPN1, ELOB, CHID1, DNAAF5, IL2RB, ARMC8, MTDH, PTPN11, CD99L2, IFI16, CMSS1, B3GLCT, GPR65, RANBP3, IMPDH1, DCLK3, PGM1, KIDINS220, CCDC59, MAPRE1, SEPTIN1, IER2, CNPY2,
WASHC2A, GDI1, PSMD6, ME2, GPI, TOB1, TESPA1, CD2, TRAF4, WBP2, MRPL9, TIPE2, ARHGAP22, CALM2, HSP90B1, RUVBL1, CMC2, MAP1LC3B, TJP3, ITGA4, DDX42, WBP11, HDAC2, CACYBP, MLKL,
PAK4, DGCR2, SIRT1, NRBP1, RANBP6, MIS12, IDH3B, DDX3X, TMEM43, ZNF521, MAN2A1, RIPOR2, PPP3CA, COMMD2, SHOC2, PEX16, MRPL47, ATP6V1G1, PEX1, DDX47, TMSB4X, ARMC5, DKC1, TGFBR2, CABIN1,
IVNS1ABP, ADAT1, WIZ, IPO7, UTP6, RPS6KA3, DHFR, PPA1, TAMALIN, SEC61A1, ORC4, CARD11, LRR1, PRKCH, RPLP0, EDC4, ABCB1, ZBTB25, TBC1D17, USP25, ACAT2, RAB13, RCAN1, CCT2, SGSM2,
GTF2F1, ARPP19, GMFG, PI4KA, GZMA, PIK3IP1, ZBTB44, NAT16, MRPS34, PIN4, CALM1, SLC9A6, NUMA1, ARMCX3, EIF2AK1, CNBP, ANK3, LRRC8A, LANCL1, LMNA, XPC, RICTOR, SREBF2, WDR37, TGFBR3,
JPT1, PAGE3, YTHDC2, RNF114, NXPH3, CD3E, NLRC5, NDUFS4, MAD1L1, PPP1R16B, HSPB1, CHPT1, ARFGEF2, MTREX, H3-5, CCDC8, HADHB, LILRA4, LPIN2, WNK4, PIP5K1A, SUPV3L1, RUSF1, YTHDC1, PPP4R3B,
SFPQ, MRPS11, CPSF7, QRICH1, DDX3Y, OAZ1, PTRH2, TBC1D2, SMARCE1, UBN1, PYGO2, PHF11, NPHP3, TMUB1, AHSA1, DR1, APEH, PITPNB, SHC1, TMEM25, COL27A1, TES, NSF, SF3B5, TBC1D8B,
RNF38, CAPZA2, SATB1, IPO13, TRIM13, AEN, VAMP2, UBE3A, TXNRD1, AKTIP, TMEM263, ZDHHC11, BSG, ARHGEF2, ADH4, STOM, POLR2E, MAN2B2, TXNDC17, EIF3B, WAPL, MAST2, GPX3, CYGB, IRX3,
RNF113A, PEBP1, ZNF594, ZNRF2, SNRPD3, SUCO, RAB5A, TBC1D8, ZNHIT6, SPRYD3, ACTR10, APRT, TMEM160, RHOF, F11R, HSPA5, GAREM2, ARFRP1, SNX1, JTB, PRSS23, DDX39A, SF3B2, BLOC1S1, PDXK,
MOSPD3, SLC22A9, LARP4, ZNF230, TAOK3, GALNT11, SENP6, CUTA, E7EQL1, EXOC7, RPS15, ISG20L2, TGFB1, RPL32, ZMYND8, ANKLE2, ATR, CSNK1E, GAB3, RNF149, MYBL1, NUP54, FBXW2, TAF1D, GTF2H5,
SKIC8, CFLAR, C1QTNF6, DEDD2, DNASE1, PRR12, SSR1, HSPH1, ERBIN, TBKBP1, ZNF419, NCK2, CLASP2, TCIRG1, UBL5, FTO, NLGN1, FBXL3, SCYL2, F8A2, SMURF2, POFUT2, ST6GALNAC4, SPINT2, HNRNPUL1,
MTSS2, PPA2, SRM, CYB5R4, ISCU, IL6ST, ATP2A2, NDUFB11, MRPL50, HLA-DRA, DNAJA2, LSM4, PTP4A2, MAPRE3, DUSP11, OSBPL2, ATP5MK, ZC3H11A, HNRNPH1, RAF1, ZC3H7B, ANKHD1, ITIH2, GNLY, GABARAPL3,
IL10RA, ICE2, HINT1, EIF3K, RNF4, TRIP12, UQCR10, BNIP3L, SEC24C, USP34, PDCD6, RNF130, RALGDS, NIPA2, PRP4K, ITM2A, CLDN15, RGS3, FRA10AC1, CRY1, ZNF468, MYL12A, REEP3, RETSAT, MID1IP1,
BCKDHA, CTNNBL1, SNRPB, METTL9, RNF44, TMEM117, FLT3LG, EXOSC7, BEX3, GPX1, RPL26L1, RAD23B, CCM2, AHR, NDUFS7, PDIA6, FHIT, JCAD, AREL1, SEC61B, BMP6, FUT7, XPO5, ZNF462, TCF25,
CSGALNACT2, XRCC5, SLC17A8, FNBP1L, RGS18, EMC3, EXOSC9, STAT3, TMEM87A, EIF3E, C9orf85, JOSD1, SPNS1, PAQR4, GET4, SLC38A10, YBX3, RPL21, GRB7, DYDC2, BTBD10, RBMS1, NAA16, TWF2, EFNA1,
TMED9, RIOK3, HERC2, CORO7-PAM16, DHX15, HNRNPM, KMT5C, SARS1, TIGD5, DEXI, MORC3, GPR153, GCOM1, PILRB, NRBP2, GKAP1, ERCC3, BFAR, YS003, GP1BB, PRKAR2A, TERF1, ATP5F1B, GLRX5, SHFL,
KIAA0930, FMNL1, JUND, USP20, CHD4, TBCE, RPL5, CCDC73, ABRACL, MYO1F, IRF8, FLYWCH1, LETMD1, NCSTN, GLT8D1, MYH9, STX2, PRKCSH, CETN3, EVL, PRKACB, LRRCC1, SCO2, RASAL3, GALT,
DELE1, SSB, PPCS, ETFA, CNOT8, PSMB5, MAPKAPK2, MDFIC, HDAC3, PNKP, EIF2D, HAUS3, ZNF354C, SRL, GIMAP5, TUBGCP6, CYB561D1, ZMAT3, MBD3, ZNF512B, THEMIS2, RELCH, ITM2C, PRMT5, ARID5A,
RSL1D1, RABL2A, CASZ1, MBL2, ACAA1, RTN4IP1, POLR2H, CUBN, MBTPS1, CFDP1, CDC123, H4C3, SHARPIN, LAPTM4A, KAT6A, BPTF, INPP5D, SMARCC1, PCNP, ARL14EP, IDH1, VAMP7, NAAA, BEND5, PHIP,
OARD1, MFN1, TEDC1, STAU1, RPS13, HAGHL, ETFRF1, HEXB, SEC31A, SPATA9, RRP1, MECP2, RIC8B, SDF4, FUBP3, ZBTB18, AKAP11, CYSTM1, ZNF146, XKR8, PPP6R1, CTSC, PITHD1, RAB7A, NUP210L,
XPNPEP1, NMT2, CD55, SLC8B1, ST6GAL1, CTSS, TUT7, NPR1, KAT2A, RPL11, DDX46, TXNRD2, UROS, FAN1, OXSR1, ZNF212, ARIH2, DLST, NAPA, WASHC3, VPS26B, CTDNEP1, TYK2, TRAF5, H4C9,
PITPNC1, MARCHF4, SAMM50, COX5B, COPS7B, MRPS10, NBEAL2, ADGRG1, RRP1B, VAMP1, TXNDC15, DEUP1, C11orf68, DSPP, MT4, ALDH6A1, KLF2, POLR2K, ZNF207, RPLP2, LSM1, NUP107, PPP1R2, TXNL1, CALM3,
BZW2, RB1CC1, MFN2, MED6, NPM1, GLRX, VPS26A, DDX27, PLP2, SEMA4B, RGCC, ARMC10, DSTN, KATNIP, PRKCB, TMC6, EP400, ABCF1, RAB3GAP2, NDUFS8, MYO1G, LRRC8D, ZCCHC9, NFYB, C11ORF48,
MAPK1, ARHGAP25, SPG11, MKRN2, TMEM163, CIZ1, EMP3, AP3S1, DNAJC2, CCDC62, FKBP1A, RBM26, PHB1, ABHD14B, DUSP7, MAN2B1, HNRNPUL2, CUL9, CEP350, SLC26A9, CCNY, SHKBP1, OCA2, CYP4F12, CSDE1,
ROCK1, TGDS, ZNF274, ZNF624, RABGAP1, VDAC2, HSPBP1, CSRNP1, CEP57, UROD, U2AF1, LAS1L, NME4, EFCAB14, IRAK4, ZNF444, FKBP2, PRTFDC1, UBE2A, THOC2, HNRNPL, CNDP2, MTRR, NONO, SARNP,
MOB1A, PSMD4, TCEAL3, AHCTF1, DDX49, LRPAP1, HLA-DMA, ZNF526, TRAPPC2, USP4, RPS18, SLC4A1AP, FKBP4, MTMR2, KCMF1, PDE12, TPM4, MYL6B, CD164, ALDH2, SAMSN1, PSD4, FUNDC1, SP100, MKRN1,
CTSH, PIK3R1, NOLC1, NUP98, SH3GL1, USP39, PSMB1, SCYL3, C1QBP, ARL2BP, RYBP, ANXA5, LRP1, GSDMD, RPL24, CNST, TMEM63B, AFG2A, KEAP1, CCDC110, COPB2, NEDD1, CERKL, RETREG1, GSS,
ZDBF2, C2orf42, NCKIPSD, USP1, CHRDL1, EIF4E2, BTN3A1, RO60, ESRRA, ELOVL5, CTDSP2, JMJD7, STAG2, DAG1, MOAP1, TUBB, C1orf122, ADAMTS3, PIGC, APEX1, PLA2G2C, PRDM11, SNRPB2, THAP11, CLEC2D,
TCF7L1, KDM5C, POLG, HSPA14, OXLD1, FBXL7, CREBZF, TRIM14, GNE, ANKRD10, KCNG4, MEPCE, IL7R, PSMD1, PARL, BLCAP, MT-ND6, ARID4B, KIF21A, BMI1, UBAP2, FAHD2B, TLN1, CD4, HGS,
CELF4, ARL3, SLK, ARK2N, CCDC148, FBRS, TSR3, TBL1XR1, WDR7, RAP1A, CD44, RSRP1, OR52K1, PPOX, LRRC61, USP47, NOC3L, DBP, SNAPIN, SNW1, MUS81, IDH2, BIRC6, NDUFB1, KHDRBS2,
EBP, SLC39A4, DHRSX, ATRAID, SYVN1, SPOCK2, SEC24B, SCAMP2, TAF2, SMARCA5, DDT, WDR17, TYMS, PLTP, TAPBP, CCT5, CSF1, FEZ2, ADIPOR1, USPL1, KIF5B, SRSF9, SUGP1, SCAND3, AXIN1,
USO1, RAC1, EIF3I, CDV3, RPS11, ASNSD1, RPL39, WNK1, BNIP2, TRPV6, PQBP1, HOPX, MMP24, SERHL2, MYDGF, RAB14, CCAR2, SRP54, TRIM33, TMEM126A, MPV17, ARPC2, PRKX, METAP2, TRUB1,
TBC1D4, SNORC, ATP5MF, PLCL2, ZNF12, IL4I1, NUTF2, TM9SF2, TMEM222, BDH2, DIAPH1, FAM8A1, CMPK2, DLD, PIGK, GTF2A2, SRSF10, PFKFB4, ADAMTS19, IRAG2, SETD9, ASXL2, BRMS1L, RHOT1, CITED2,
MICU1, UBE2R2, DAW1, NIPSNAP1, NDE1, PITPNM1, PTTG1IP, DHRS7, RBM28, FARSB, RPP30, CYTH1, ABI3BP, ZNF264, LIMS1, MMS19, FKBP1C, MLH1, PRPF19, S100A10, RABL3, NOP14, DRAM2, AKAP8, CYBC1,
ATG16L1, CANX, LMF2, H2BC26, ASXL1, NFKBIZ, SORL1, OTUD4, PCGF3, HLTF, RNF5, EIF3H, NLRX1, CDRT15, PA2G4, IFI30, EXOSC10, ARL5A, TANK, MED10, RPS28, RSPH10B, NIPBL, PTPN7, ISCA2,
ISCA1, TOMM34, PPP2R5E, ZSCAN29, TUSC2, ZNFX1, YWHAZ, CD27, UGP2, CDKN2AIP, SYT14, MRPL28, EML6, SCAF11, UIMC1, CIAO2B, RSAD1, RTCB, DCDC2, RIPK1, HSPE1, AP3D1, STAMBP, COL24A1, ARHGAP35,
SP3, UPF3A, NKIRAS2, TRIM7, UBE2C, ZBTB22, MTIF2, ASNS, POP4, PTK2B, YWHAH, RPS10, ASL, LHX8, TGM7, DDAH2, CES2, PNPLA6, EIF2B1, PLEKHM1, SIDT1, WNK2, PKN2, RABL6, GDPD1,
TALDO1, PJVK, PLPPR2, RPP21, TGOLN2, KIRREL2, TAGAP, EXOC3L2, ELP3, DPM3, MRPL48, DAP3, KPNA2, FAT4, BBLN, ADAMTSL4, CAB39, EEF1E1, ZFC3H1, CCT3, VPS72, AMY1A, PRSS54, NAT9, TSC2,
GRK5, SPATA13, DNAJC24, COL18A1, RAB23, RECQL5, CLSTN1, PAPSS1, PLAAT4, HSPA8, IQCC, REM1, PHKA2, NNAT, PIAS1, SPAG8, TBC1D10A, NCOA7, ARAP2, COPS2, PPIE, SLFN5, AP2A1, SHMT2, APOL3,
ADAM10, FAM149B1, PKHD1L1, SETD2, LPAR6, ANKMY2, PTCHD3, B2M, FAM174C, UBL3, BICRAL, TMED10, SMAD3, FRG1, REG3G, CTR9, SERF1A, RAD54L, MPHOSPH8, OFD1, NDUFB7, FUBP1, ATP8B2, SCAMP3, NT5C3B,
SNX2, VCPKMT, MIGA2, HRAS, GAPDH, CMTR1, RPA3, LSM2, MSL1, LRRN3, MAGI3, SLC25A46, HNRNPF, UBL4A, ZNF195, HMGB2, PJA1, RGS1, SSRP1, CCDC22, LACTB, FBL, WARS1, GIPC1, RPL37A,
RBIS, TRAT1, RAB4BP, ACTR1A, WDR13, MRPL3, KCNS1, REXO1, MND1, FNIP1, FAM174A, UBA1, NRDC, MRPS31, STRAP, KATNA1, PLEKHB1, ASF1A, NFE2L1, CASP10, TNPO1, GAPVD1, PRPF38A, PRRX2, POLR2G,
COX7B, ESCO2, KIF21B, WDR83, SS18L2, CRTC3, PTRHD1, PPP4R1, ZXDC, IER3IP1, SFT2D1, CDKN1B, TSN, PFDN2, SH3BGRL, PKIA, BIN1, DDX17, ADI1, PRF1, CHLSN, PTBP1, CDK17, RUFY2, UBE3D,
FSTL5, MRFAP1L1, KCNN4, PCID2, MAN2A2, ITPK1, PDCL2, ARHGEF1, HAX1, PSME4, HSP90AA1, ITGAE, RANBP9, PP2D1, MBNL1, CSF1R, TMED5, MCM3, TOMM40, COASY, DGKE, NUP50, TMEM109, GLS2, FXR1,
ARHGEF3, NCBP2, PSMC3, DCPS, NCKAP1L, TMEM147, TIMM9, PLCD3, RABGGTB, IRF2BP1, MCM3AP, DUT, UNC80, GRM4, SLC25A47, MGA, SAT1, SMS, LYSMD4, CSGALNACT1, MYO9A, EGFL8, CDT1, CLPX, RAP2C,
SACK1B, DPM1, USP5, CLCN3, IKBKB, BTBD1, CWC22, CCR7, INKA1, CEACAM19, DYNLT1, ZCRB1, P4HA1, IMMT, CCDC18, GTF2I, IMPA1, RSBN1, RBFOX2, STX18, SSBP4, GCC2, RBM6, RPS5, SLC39A13,
SQOR, NDUFB3, ASMTL, MGST3, TPR, NSMCE4A, COX7A2L, THOC7, NBEAL1, PPP1R11, EIF1AY, ST8SIA6, IFT80, AK1, PSMB8, TOMM22, STX17, DMGDH, LRRC59, RAB21, SDHD, DCP2, ACADM, JADE1, CSRP1,
POLR3H, HAPLN3, TRIM52, ZNF384, DGAT2L6, CNOT9, PDLIM2, ZNHIT3, FAM184A, MISP, GMEB2, CD7, EMD, RBM10, SIRPG, FTH1, TMEM53, ABCE1, PAF1, HTATSF1, ATP5PB, MARCHF8, VTI1B, SEMA4D, TMX2,
USP33, PIP4K2C, LSG1, ATOSA, ATG4D, XPOT, RBPJ, KLRB1, NOTCH1, SLC49A4, IPO5, MRPL33, PCYOX1L, SEC14L1, PCMT1, MISO1, MTCP1, ZMYM6, MACROH2A2, PWP1, FNDC3A, DENR, UCHL3, CFAP43, CA14,
THOC5, PIK3CD, POC1B, SYN1, LRCH4, PAM16, ZSCAN18, FLII, PSIP1, TXNDC11, TPRN, TMPRSS15, TSG101, ADAMTSL3, CDK5RAP1, PDCD5, SUPT5H, LEPROT, AKAP8L, ZNF263, MAPK9, DDX5, CCDC85B, SPEN, SF3A1,
HLA-DMB, USP15, SNRNP35, PDCD2, THUMPD1, DDB1, NAGK, CREB3L2, CCER1, ISG15, SERPINB1, CYTH2, INSIG1, SAR1A, FSD1L, HDHD5, KAT6B, ITGB1, INTS8, TTC14, GRTP1, TRIM38, TRMT13, WDR55, FBXW9,
ATP5PD, CAGE1, LSAMP, CBLB, ZNF451, ENO2, PRKRA, TP53BP2, HSPD1, ZMYM3, ZUP1, NCOR2, ZMIZ2, LMBR1L, YIPF6, PCBP4, KIF3B, HLA-F, CLTA, TM2D3, FBXL14, AMD1, RASSF2, EIF4G1, PDHA1,
UBAC1, SCGB1C1, ABCC1, UHRF2, TMBIM6, ARL13A, PRICKLE4, DDX53, CDK12, KAT2B, TSC1, MAN1C1, RER1, PTCD3, PIP4P1, CIMIP2C, COG5, ACAA2, FAM193B, LIPA, MRPS30, EXOSC8, DAZAP1, CDAN1, PCM1,
PSMA7, PBXIP1, COMMD7, SRSF7, SLC2A3, DFFA, PPM1A, TMEM97, NIBAN1, DPYD, RPA1, ZNF326, TOP1, KPNA3, ARV1, PRPF39, IFFO1, MNT, GOT2, CHST9, AC115618, STK38, TPRKB, CDK2AP2, RPS20,
TBX21, ZNF563, CRB3, PGRMC2, SHISA5, DHX38, IL22RA2, PHYHIP, EIF2S3B, EIF3F, AKT1, SNRPC, GMCL1, CCNH, RIN3, HCFC1R1, PTPRC, DALRD3, PCF11, ARF3, RCBTB2, PHF5A, SPATA2L, NDUFS2, ZNF721,
LRRC7, TDP2, COMMD8, TRAF7, SIRT7, ADD1, DDIT4, PEPD, MTIF3, MARK3, MIB1, ZNF706, COG1, PRCC, SUN1, FAAP20, AARS2, UPP1, CSNK1D, STK40, SAP30BP, BECN1, GNAQ, WIPF2, KIAA1586,
LIME1, FAM32A, MARF1, SEL1L3, DPEP2, GABRR2, MAPK14, MRFAP1, GLUD2, CNPY3, EOMES, RARS2, IER5, SF1, HGSNAT, RPS7, ILK, SRP72, B4GALT4, ATP5MJ, P2RY6, BLOC1S6, RPS6KA5, TM9SF3, RABAC1,
CAMLG, PITRM1, LDHA, KCNH3, MRPL12, PSMD8, KLHDC3, MAP3K1, GRAMD2A, ZNHIT1, UQCR11, RABGAP1L, LSM6, SLC4A1, GADD45B, ACCS, EZH1, MED13L, G6PD, PYCR2, TOR3A, INTS10, PARP4, UBXN11, FBH1,
ATP2A3, STN1, RING1, PGAM1, ITGA9, OGT, CMTM3, LUC7L2, SMAP2, ACTN1, TTBK1, ATIC, RASEF, YWHAE, ERH, RGS6, MAP7D1, HNRNPAB, PRKRIP1, SLC6A17, AKAP1, PPHLN1, RPS6KB1, FLNB, CAPRIN2,
SUCLG1, NKAIN4, DNAJC8, CASD1, ALAS1, B3GAT2, ATP13A4, TM9SF4, ATXN2L, ENSA, QKI, KIFBP, KLF14, NAA15, PSMC5, MLEC, PAN2, DYNC1H1, ATG12, NSFL1C, HSD17B4, MRPL24, GOLGA8B, PAPOLA, ZSWIM8,
SATL1, PFDN4, ATG13, POM121C, CMC4, EIF6, SERINC1, GGCT, SLC50A1, MYO9B, SRP14, RBM15, KDM3B, MARS1, FERMT3, ATG2A, DPP7, KMT2E, RANGAP1, NPRL2, MRPL57, MIMS2, SF3A3, ZNF7, SUGT1,
UTP14A, VPS37B, RBM14, SLC12A9, MPC2, MTPN, PHACTR1, EEIG1, RALGAPB, NEXN, PRCP, TBC1D22B, STK26, MAP4K4, GFUS, DSEL, RFXANK, SLC25A20, SNRPA1, SCPEP1, AP5M1, VPS13C, ITGB2, CTDSP1, ARF5,
MYC, VIRMA, SPCS2, RIGI, COG4, MSL3, LAX1, EIF2AK4, PRAM1, EHD4, MICB, UBE4B, C2CD2L, CEP128, CRIP1, TSC22D1, TNFAIP3, HSF2, GRB2, IRAK1, STK32B, PLIN2, ITGB7, PRELID1, FOXO4,
ENC1, ZFAND4, ANKZF1, SELENOF, HECTD1, UBE2M, SNX4, SLC39A1, ZNF672, TGIF2, SP140L, ANKRD12, MAX, ARGLU1, CRCP, CXXC1, ZNF22, NDUFA12, AP2B1, TMEM134, PLEKHG6, WWP1, ARL6IP1, PDE7A, ZNF75D,
NFKBIA, PIM2, SUDS3, RUNX3, RNF6, PSMD13, PFKP, LRRIQ3, MCCC1, GOLGA4, ARVCF, GBP4, ARPC5, MYH7B, CTNNB1, TMEM176A, KRTAP3-2, SHISA3, BAX, LDLRAP1, TRAM1, RUBCN, CHIC2, MRPS33, EMC2,
PIK3C2A, CRTAM, RPS27L, MX1, SOD1, LRRC58, RAB1A, ATG14, TERT, FIP1L1, SS18, AKAP13, RPL4, ITGAL, MPPED1, CDK9, NAALADL2, EIF3A, IL17RE, CD52, XPO7, L1CAM, MYCBP2, BICD2, C3orf18,
KLK9, CCDC28A, TSEN34, POLR2F, PREX1, H1-10, SAP25, PDZD9, LRIG1, CHD3, SNX25, REV3L, C2orf69, TRAPPC6A, CAPNS1, ZFP36, ABCD4, PLPP7, CDK5RAP3, MFSD1, CERK, ARHGAP45, PIK3R4, PAN3, EPHB4,
GLUL, GSTK1, ALK, CENPBD1P, ZNF547, CCNQ, PRMT2, PXN, RPL23, EEF1B2, EIF4A2, NECAP1, MARCHF6, SYCP3, MAF, GET1, SSR2, USP3, CSNK1A1, CFAP58, HDAC1, EPHB3, SMN1, SLC25A11, HNRNPC,
UBAP2L, GANAB, CHMP5, RAB3GAP1, MFNG, ARK2C, ECM2, DMRT2, NPAT, UXT, WASHC4, DDX50, WDR26, FCF1, RTF1, DNTTIP1, SLC20A1, C11orf58, LAMTOR5, FAM53B, SPATA20, SRGN, PNRC1, WIPI2, YWHAB,
MTR, MYLIP, ZNF337, S100A13, TIMM17A, RPL19, GRIPAP1, PLK3, ATOX1, POTEF, EVI2A, EFTUD2, KLF13, TTC3, SHANK2, ATP6V1B2, AZGP1, AHSA2P, LTN1, RPAIN, C19orf53, GPR183, TARDBP, CNPPD1, COG8,
PLCD1, BIRC3, SPAG9, SNRK, CPT1A, SUPT6H, EIF4B, MAP1LC3B2, LAMB4, ATP1B3, MFRP, SNX5, FASTKD1, PLEK, FAM3D, SNRPD1, ITPA, GIMAP4, DLG1, KIF23, CAPZA1, ERLEC1, CD81, RAD52, CARHSP1,
LBR, CMTM7, CLASRP, BIVM, NT5E, ZC3H7A, CLTC, HMCES, DYDC1, INTS3, ITK, TAF7, CDK10, FAM53C, ARAP1, HOXC13, CLNK, FGFR1OP2, DAPK3, TENT4B, GLS, ENTREP3, PSME3IP1, OSBPL8, DCXR,
ATP5F1A, FAM107B, HSPA12B, HSF4, EWSR1, TIPE3, SERBP1, MALT1, HERC1, TJAP1, ATP13A2, DENND10, DNAJB14, CZIB, PARP9, PMPCA, ZMYM4, DENND4B, ZFAND5, ABHD18, FBXL12, UBR2, PPP1R14A, SELPLG, TUT1,
VAMP4, GUK1, RNH1, DCTN3, PSMA2, ZNF565, UAP1, C1orf52, PDSS1, CEBPZ, CCNDBP1, GRPEL2, ELMOD2, HK1, TTN, GTF2E2, PTGER4, SECISBP2, HMGCL, LIMS2, WNT10B, PRDM15, DOCK11, BORCS6, P2RX5,
RCOR1, SLC12A7, CENPK, MRPL45, PARP12, GRK6, LGALS3BP, LRP10, ATP6V0C, SLC35E2A, VCP, BRWD3, MSANTD3-TMEFF1, GNL3, AP4B1, CRTAC1, BCL2L13, SERF1B, ANKRD17, COA4, EIF3L, FOXJ3, LONP1, ABITRAM, TNRC6A,
PNISR, TYROBP, OPTN, TMEM214, RPL36AL, PSMA3, CKAP5, TMED2, BAG5, SLAMF7, GSTO1, COMMD3, SLC28A1, UBQLN2, MGAT2, CUL1, SUMO1, ZFYVE16, HEMGN, BCOR, MOB4, KDM5D, RAPGEF3, KDM4B, FKBP11,
RSU1, KLK1, NAP1L1, HLA-DPB1, ARHGAP27, ZBTB14, ANAPC1, HNRNPA1, QARS, RASSF5, HEMK1, TSC22D3, RRAGC, TMEM196, PDIA4, RBM7, TMEM115, ATPAF1, RNF144A, TAX1BP1, CHAC2, N4BP2L2, MYG1, EVPL, CSTB,
MAP3K4, ISG20, OR10G7, CS, DUS1L, WRAP73, ISY1, ERF, TAGLN, SURF1, GTF2H2C, PFKFB3, CENPC, CBX3, PRRT3, RAB27A, LARP7, RDH11, ATP6V0D1, MATK, COQ5, PSAP, MFGE8, DPP9, PPP1R18,
LOXL3, FGD1, ZNF30, VMP1, SUMO4, TMEM184C, ADSL, MAP2K5, NDUFAF5, SEPTIN2, MED23, RNF13, FAM229B, SETD5, CASP1, FDPS, ASAH1, PMS2, ACSL5, A1CF, BAHD1, HEBP1, HSPA1B, BCAT2, SDHAF4,
RPL6, HMGN3, SLC5A3, R3HCC1, TAB2, NCOR1, TTC13, NDUFA1, RNPEPL1, CKAP4, API5, ARRB2, HDAC7, UBTF, RRAGA, ZFAND2B, FOLR1, CSE1L, SART1, ANP32B, RHOT2, HSPBAP1, EPM2AIP1, ECE1, NDUFAB1,
TCOF1, SERTAD2, GBA2, FAM78A, KAT8, ZNF652, RALBP1, SUN2, SPATA16, MTMR6, ZNF813, CAPRIN1, UXS1, GDPD2, ZNF546, GIGYF2, MYL10, TRIM51, PRDM4, TMEM254, TCEA1, DNM1, AK2, SLC35B1, CD96,
ZNF791, FLYWCH2, ETS1, CLPP, PAK1IP1, YTHDF2, SEC16A, YY1, RSPH1, IL6R, C22orf39, NUDT12, SELENOT, ARIH1, CAPN2, TRA2A, SBNO2, CCNG1, RTBDN, PFN1, ZNF704, CFAP300, KMT2A, EIF3D, PIH1D1,
DERL2, ITGA5, EAPP, CNOT7, CASP9, STX8, DMRTB1, FGD3, AMT, PLEKHO1, MAPKBP1, BEX4, GRSF1, PPRC1, RAB22A, NUF2, PNMA1, TASOR, ZNF266, POMP, IL16, CAPN12, NFU1, TMEM50B, PGRMC1,
RCN1, ELF1, RTKN, PLIN3, TBC1D14, TRIP6, CD302, GMPPA, PPID, PAQR6, ZRANB2, ELF2, WDR46, CAMTA1, NAA60, CELF3, ZC3H15, RAD23A, CGRRF1, LTAP1, ASB8, GNPTG, SCN3B, BCL2A1, TAF1C,
UBE2Q1, NUDT9, IGFLR1, SYNE1, DHRS4, DYNC1LI2, OSBP, SERPINB6, KLRG1, SEM1, SRSF11, RPIA, PRKCI, BOK, STX4, ZNF410, ARID5B, GIMAP7, NUP85, SEPTIN5, FGFR1, CHORDC1, TMEM184B, PPM1G, NDUFA5,
PPM1B, LBX2, NRIP1, IQGAP2, UBE2J1, NACC1, CCNC, NDUFAF3, NAP1L4, TRAK1, GYPC, AADAT, CNTRL, ZC3H6, NSUN6, FSCB, MPP3, CARM1, GLO1, RPL27, STAG3, CSMD3, KGD4, USP10, HSP90AB1,
F8A1, PHKG2, ADAR, UNC13A, APOL2, USP48, EFCAB13, PRPF8, COG6, SEC62, CEP19, PBRM1, NPC2, RHBDF2, ZBTB11, SF3B3, NDST2, DEF6, FTSJ1, DDRGK1, FOXO3, CERS6, HMGN4, RPL34, DECR2,
RPS26, FXR2, TRIOBP, ROMO1, TARS2, CCNI, CHPF, MUTYH, TAF9, KIF13B, CTSD, CBFB, PKN1, ERP29, COPA, LCP1, GINM1, AMZ2, ZNF554, R3HDM1, LSM12, TARS1, SRPK2, KIAA0232, SFXN3,
IRF1, PPP2R5B, UCKL1, VGF, STK39, HNRNPK, TMEM150A, PANK3, CD68, TMC8, TRIB2, MAB21L4, GMFB, POFUT3, AEBP1, MVP, CDC40, NUP88, GH2, PCNT, ETV7, PSMB4, FAM153A, BUB3, FUT3,
SLC7A6, PDIA5, NDRG3, CCL27, OTUB1, DDR1, ORAI3, TPT1, TMEM68, AK7, SDHC, RUSC2, FBXO34, C1orf198, PHPT1, RBBP4, PSMD7, IFNK, UBR7, NCOA3, PSME2, CAMK2N2, MCM7, MBOAT7, OGA,
HOXB2, KLRD1, C1RL, ECD, BCLAF1, CLEC2B, TECRL, TECR, LAP3, PNKD, DARS1, GSK3A, SCP2, LIF, ERAP1, ZFYVE27, NFAM1, WDR11, ERP44, MCCD1, PLEKHA7, PPP4R3A, TSNAX, LMAN2, ADA,
TCF3, TUB, CKLF, SULT4A1, AGR3, HNRNPA2B1, NSMAF, NDUFB6, ZBTB35, KCNH6, POLL, MIA3, HECTD4, PSMA4, ETFB, GTF2H2, CCDC88B, CLK4, EDIL3, RNPEP, RPS3A, PDE4B, AP3B1, RHOC, RGS19,
USP11, ATRX, PTGES3, GATAD2B, R3HDM4, TMED1, LIMS4, IL4R, GOLGA3, UBXN1, TRIM22, HPRT1, STAT4, RPS17, LMBRD1, GATD3, SLC25A51, SNRNP48, PDAP1, SSU72, STARD3, TMEM41B, IK, NFYC, PGLS,
CASP6, SLC25A4, FBXO41, ZNF562, TOMM7, CNP, EFHD2, TFEB, CHTOP, EOLA1, LCK, EMC7, ZNF14, APOBEC3F, STK10, ATOSB, EDEM2, PYM1, TFPT, MAP3K5, WDR45, UBE4A, GNS, SCYL1, SLC2A4RG,
NOTCH2, KBTBD2, TLK1, HLCS, NXPE1, PPIL4, RWDD3, PGAP2, SETD6, ST3GAL5, RBBP8NL, SNRNP27, ZDHHC17, CHD8, SEC13, SPG7, COPS5, SLC71A2, CHUK, ATOH8, IRS2, NDUFV2, SH3BP5, ZDHHC6, RPS19,
SMARCD1, HSD17B11, TMEM92, GATAD2A, RAC2, ERI1, RPL36A, EIF4E, STIP1, SLC40A1, ANKRD20A1, TP53INP2, NUDT4, PRDX3, SSR4, NET1, NSMF, BRD9, CFAP97D1, LMTK1, ELAVL3, CHMP7, DHX9, SAA1, PRPS1,
H2AX, IL18BP, ZC3H13, DMTN, SEC23A, POLR1E, PSMB3, PIEZO1, PLEKHO2, NOMO1, CRBN, REXO2, PSMC1, GMIP, POP5, LSM3, FKBP15, CLASP1, DCAF8, B3GNT1, PRDX2, MCC, STIM2, PIGP, BLTP2,
COL6A2, LSS, CYP51A1, FAM193A, COX6A1, MRPS15, PLEKHH2, TLE4, ARFIP2, SELENOS, TRMU, TINF2, B4GALT5, NAGPA, TACC1, COX8A, ABCB9, RTL6, LMOD3, ZBED1, KLHL38, HUWE1, POLDIP3, LMAN1L, DYNC2I2,
FBXL5, ADO, MACROH2A1, TARBP1, SMDT1, AEBP2, FKBP3, XRN2, ATP8B4, ATP11B, NSA2, CD46, LY9, CHP1, MTOR, SCML1, KIAA1958, HECTD3, UTP4, KIF27
